mRNA 3'-splice site recognition
Macaca mulatta, Gene Ontology annotations

Recognition of the intron 3'-splice site by components of the assembling U2- or U12-type spliceosome.

Identifier: GO:0000389
Synonyms: nuclear mRNA 3'-splice site recognition
Parent terms: is a mRNA splice site recognition
Aspect: biological process
Evidence codes: IBA biological aspect of ancestor; IEA electronic annotation

Genes annotated directly (2):
- SLU7 (SLU7 homolog, splicing factor): involved in, IEA
- ISY1 (ISY1 spliceosome associated protein): involved in, IBA
